Disease: visceral heterotaxy 2
Species: Xenopus tropicalis
Database: Alliance of Genome Resources disease annotations
Description: A visceral heterotaxy that has material basis in heterozygous mutation in the CFC1 gene on chromosome 2q21.
Identifier: DOID:0051017
Synonyms: HTX2; Visceral Heterotaxy 2, Autosomal
Parent terms: is a visceral heterotaxy; is a autosomal dominant disease
Evidence codes: IEA electronic annotation

Associated genes (2):
- cripto.2 (EGF-CFC family member gene 2): implicated via orthology, IEA based on CFC1 (Hsa)
- tdgf1.3 (teratocarcinoma-derived growth factor 1): implicated via orthology, IEA based on CFC1 (Hsa)
